# absent forelimb buds

Organism: Mus musculus
Source: Mouse Genome Informatics, Mammalian Phenotype annotations of single-gene genotypes

absence or loss of the limb bud that normally develops into a forelimb (usually the arm or front limb in mammalian species)

Genes whose perturbation gives this phenotype (3):
- T (brachyury, T-box transcription factor T): T<c>/T<c> PMID:5906493
- Aldh1a2 (aldehyde dehydrogenase family 1, subfamily A2): Aldh1a2<grim>/Aldh1a2<grim> PMID:22319578
- Cpox (coproporphyrinogen oxidase): Cpox<Rbc16>/Cpox<Rbc16> PMID:28600349

Identifier: MP:0013165
Synonyms: absent anterior limb buds
Parent terms: is a absent limb buds; is a abnormal forelimb bud morphology
